dermal bone
Danio rerio, Alliance of Genome Resources curated wild-type expression

Intramembranous bone that forms superficially in the organism.  Dermal bones develop from the direct differentiation of mesenchymal cells into osteoblasts.

Identifier: ZFA:0001590
Synonyms: dermal bones
Parent terms: is a intramembranous bone
Child terms with annotated genes: cleithrum (86); dentary (19); opercle (41); preopercle (3); maxilla (33); gill raker (8); infraorbital (1); anguloarticular (8); branchiostegal ray (19); parietal bone (4); frontal bone (8); parasphenoid (20); premaxilla (3); ectopterygoid (2); entopterygoid (10); interopercle (2); kinethmoid bone (1); lepidotrichium (21)
Aspect: zebrafish anatomy

Genes expressed here (2):
- hapln1a (hyaluronan and proteoglycan link protein 1a): (Larval:Day 4, RNA in situ) PMID:19267601; (Larval:Day 5, RNA in situ) PMID:19267601
- mecp2 (methyl CpG binding protein 2): (Adult, RT-PCR)

Further genes annotated to more specific terms (151):
abcc6a, abcc6b.1, adamts9, alpl, apoeb, arcn1b, arl15b, asip1, asph, atoh8, bambib, bglap, bgna, bgnb, bmp2a, bmp2b, bmp3, bmp4, bmper, c8a, cadm1b, cd81b, cdh11, chrd, ckap4,
col10a1a, col11a1a, col11a2, col1a1a, col1a2, col22a1, col27a1a, col2a1a, col5a2a, copa, ctsk, cyp26b1, dlx1a, dlx2a, dlx2b, dlx3b, dlx4a, dlx4b, dlx5a, dlx6a, dnajb11, dusp6, edar, enpp1, entpd5a,
etv4, evx1, fgf10a, fgf20a, fgf8a, fgfr3, flnba, fosb, fosl2, gadd45ba, gata3, gli1, gmppab, grem1a, hdlbpa, ihha, ins, insb, kazald3, kdelr2a, klf2b, krtcap2, ldlrap1a, lhfpl6, lhx6a,
lmna, mapk3, mef2ca, mef2cb, mgp, msx1a, ncam1a, nkx3-2, nog3, notch2, nr2f1a, nr2f1b, nr2f2, nr2f5, nucb2a, osr1, pak1, panx3, papss2b, pax9, pdia5, phospho1, plcb2, plod2, plod3,
prrx1a, pthlhb, rchy1, rcn1, rcn3, runx1, runx2a, runx2b, runx3, scxa, sdc2, sec13, sec31a, serpinf1, serpinh1b, sgms2a, shha, sod3b, sox9a, sp7, sparc, spp1, ssr1, ssr3, st3gal8,
stc2a, surf4l, swap70b, tas1r1, tas1r2.1, tas1r2.2, tas1r3, tas2r200.1, tas2r200.2, tbx15, tbx22, tcf7, tgfb2, tgfb3, tgfbi, thbs1b, tmed9, tnmd, trpm5, uap1, vcanb, vdra, wnt9b, xirp2a, xylt1,
zgc:63569
